Gene set: GOBP_DNA_REPAIR_COMPLEX_ASSEMBLY
Species: Mus musculus
Database: MSigDB 2026.2.Mm, GO biological process
Description: DNA repair complex assembly
Exact source: GO:0090735

Members (9):
Brca2, Dmc1, Mcmdc2, Rad51, Rad51c, Rad52, Spidr, Swsap1, Zswim7
